Organism: Homo sapiens
Source: Probes & Drugs

Targets (21):
- CYP2D6 (cytochrome P450 family 2 subfamily D member 6 (gene/pseudogene)): biochemical pActivity 5.8
- KMT2A (lysine methyltransferase 2A): biochemical pActivity 4.9
- PDLIM7 (PDZ and LIM domain 7): cellular pActivity 4.47
- SKA: biochemical pActivity 5.89
- RORC (RAR related orphan receptor C): biochemical pActivity 5.45
- MEN1 (menin 1): biochemical pActivity 4.9
- LMNA (lamin A/C): biochemical pActivity 4.45
- CRHR2 (corticotropin releasing hormone receptor 2): biochemical pActivity 7.76
- PMP22 (peripheral myelin protein 22): biochemical pActivity 4.02
- CYP3A4 (cytochrome P450 family 3 subfamily A member 4): biochemical pActivity 4.85
- CRHR1 (corticotropin releasing hormone receptor 1): biochemical pActivity 7.76
- NPSR1 (neuropeptide S receptor 1): biochemical pActivity 4.9
- BLM (BLM RecQ like helicase): biochemical pActivity 5.4
- GMNN (geminin DNA replication inhibitor): biochemical pActivity 4.8
- CYP2C9 (cytochrome P450 family 2 subfamily C member 9): biochemical pActivity 4.5
- CYP2C19 (cytochrome P450 family 2 subfamily C member 19): biochemical pActivity 4.5
- NFKB1 (nuclear factor kappa B subunit 1): biochemical pActivity 5.0
- NR1I2 (nuclear receptor subfamily 1 group I member 2): cellular pActivity 5.3
- NR1H4 (nuclear receptor subfamily 1 group H member 4): biochemical pActivity 5.56
- LEF: biochemical pActivity 5.4
- TSHR (thyroid stimulating hormone receptor): biochemical pActivity 5.8

Compound: NBI-27914
